Organism: Mus musculus
Source: Enrichr library MGI Mammalian Phenotype 2017
Set type: genes associated with a phenotype

Genes (22):
Fshr Ghr Cip2a Kiss1r Eno4 Psap Ar Rxfp1 Sult1e1 Bglap Adgrg2 Nr5a2 Mark2 Adipor2 Tdrd12 Atat1 Bmyc Ahr Hsf2 Kit THUMPD3-AS1 Lgr4

Gene set: MP:0004929 decreased epididymis weight
